Organism: Candida dubliniensis CD36
Source: Gene Ontology annotations
Aspect: molecular function
Evidence codes: IEA electronic annotation

Genes annotated directly (3):
- CHK1 (Chk1p): enables, IEA
- NIK1 (Nik1p): enables, IEA
- SLN1 (Sln1p): enables, IEA

GO term: phosphorelay sensor kinase activity
Catalysis of the phosphorylation of a histidine residue in response to detection of an extracellular signal such as a chemical ligand or change in environment, to initiate a change in cell state or activity. The two-component sensor is a histidine kinase that autophosphorylates a histidine residue in its active site. The phosphate is then transferred to an aspartate residue in a downstream response regulator, to trigger a response.
Identifier: GO:0000155
Parent terms: is a protein histidine kinase activity; is a molecular sensor activity
